MP_IMPAIRED_MACROPHAGE_PHAGOCYTOSIS
Mus musculus, MSigDB 2026.2.Mm, Mammalian Phenotype Ontology

reduced ability of macrophage phagocytic cells to internalize particulate matter

Exact source: MP:0001798

Members (49):
- Fcer1g (Fc receptor, IgE, high affinity I, gamma polypeptide)
- Ier3 (immediate early response 3)
- Cd93 (CD93 antigen)
- Cd44 (CD44 antigen)
- Coro1a (coronin, actin binding protein 1A)
- Capg (capping actin protein, gelsolin like)
- Clic4 (chloride intracellular channel 4)
- Trem2 (triggering receptor expressed on myeloid cells 2)
- Tmem268 (transmembrane protein 268)
- Muc5b (mucin 5, subtype B, tracheobronchial)
- Znfx1 (zinc finger, NFX1-type containing 1)
- Sh3bp2 (SH3-domain binding protein 2)
- Tnf (tumor necrosis factor)
- Nod2 (nucleotide-binding oligomerization domain containing 2)
- Abca1 (ATP-binding cassette, sub-family A member 1)
- Timd4 (T cell immunoglobulin and mucin domain containing 4)
- Pgap3 (post-GPI attachment to proteins 3)
- Pla2g5 (phospholipase A2, group V)
- Siglec1 (sialic acid binding Ig-like lectin 1, sialoadhesin)
- Nckap1l (NCK associated protein 1 like)
- Atm (ataxia telangiectasia mutated)
- Fcgr1 (Fc receptor, IgG, high affinity I)
- Anxa1 (annexin A1)
- Spic (Spi-C transcription factor (Spi-1/PU.1 related))
- Rasa4 (RAS p21 protein activator 4)
- Trpv2 (transient receptor potential cation channel, subfamily V, member 2)
- Csf2ra (colony stimulating factor 2 receptor, alpha, low-affinity (granulocyte-macrophage))
- Clec4n (C-type lectin domain family 4, member n)
- Cd36 (CD36 molecule)
- Grk6 (G protein-coupled receptor kinase 6)
- Tgm2 (transglutaminase 2, C polypeptide)
- Hck (Hck proto-oncogene, Src family tyrosine kinase)
- Mex3b (mex3 RNA binding family member B)
- Ptx3 (pentraxin related gene)
- Mfge8 (milk fat globule EGF and factor V/VIII domain containing)
- Cd209b (CD209b antigen)
- Mapkapk2 (MAP kinase-activated protein kinase 2)
- Marco (macrophage receptor with collagenous structure)
- Cebpb (CCAAT/enhancer binding protein beta)
- Lta (lymphotoxin A)
- Plcg2 (phospholipase C, gamma 2)
- Scarf1 (scavenger receptor class F, member 1)
- Fasl (Fas ligand)
- Fcgr3 (Fc receptor, IgG, low affinity III)
- Ticam1 (TIR domain containing adaptor molecule 1)
- Lyst (lysosomal trafficking regulator)
- Il36g (interleukin 36G)
- Ighg2c (immunoglobulin heavy constant gamma 2C)
- Lgals3 (lectin, galactose binding, soluble 3)
